SF1 (Homo sapiens): relations recorded in curated interaction databases (part 2 of 2)

SF1 interacts with NAPG (IntAct) [PMID 28877994]; NARS1 (BioGRID) [PMID 22863883]; NCBP1 (IntAct) [PMID 26420826, 28877994]; NCBP2 (IntAct) [PMID 26420826]; NCK2 (IntAct/BioGRID) [PMID 32296183]; NCL (IntAct) [PMID 28877994]; NCOA1 (BioGRID) [PMID 16002533]; NCOA3 (BIND) [PMID 15808510]; NCOA6 (BioGRID) [PMID 35831314]; NCOR1 (BIND) [PMID 15829968]; NCOR2 (BIND/BioGRID) [PMID 15494311, 16002533]; NDE1 (IntAct) [PMID 28877994]; NDUFS2 (IntAct) [PMID 28877994]; NECAP1 (IntAct) [PMID 28877994]; NEIL3 (BioGRID) [PMID 35031058]; NFKB1 (BIND/BioGRID) [PMID 12917325, 15494311, 15829968]; NFX1 (BioGRID) [PMID 31059266]; NHERF2 (IntAct) [PMID 28877994]; NNT (BioGRID) [PMID 22939629]; NPM1 (IntAct) [PMID 28877994]; NR2C2 (BioGRID) [PMID 30463901]; NSF (IntAct) [PMID 28877994]; NTRK1 (BioGRID) [PMID 25921289]; NUDC (IntAct) [PMID 28877994]; NUDCD2 (BioGRID) [PMID 32665550].
SF1 interacts with NUFIP2 (IntAct) [PMID 28877994]; NUMB (IntAct) [PMID 28877994]; NUP155 (IntAct) [PMID 26420826]; NUPR1 (BioGRID) [PMID 32780723]; NWD1 (IntAct) [PMID 28877994]; NXF1 (BioGRID) [PMID 29395067]; OAS1 (IntAct) [PMID 28877994]; OAT (IntAct) [PMID 28877994]; OBSL1 (BioGRID) [PMID 24711643, 31343991]; OCLN (IntAct) [PMID 28877994]; OCRL (IntAct) [PMID 28877994]; OGT (IntAct/BioGRID) [PMID 28877994, 32994395]; OLA1 (IntAct) [PMID 28877994]; ORC2 (BIND) [PMID 15910003]; OSBP (BioGRID) [PMID 22863883]; OSBPL8 (IntAct) [PMID 28877994]; OSTF1 (BioGRID) [PMID 32296183]; OTUB1 (IntAct) [PMID 26752685]; P4HA3 (IntAct/BioGRID) [PMID 28514442, 33961781]; P4HB (IntAct) [PMID 28877994]; PA2G4 (IntAct) [PMID 28877994]; PABPC1 (IntAct/HPRD) [PMID 16055720, 28877994]; PACSIN2 (IntAct) [PMID 28877994]; PAICS (IntAct) [PMID 28877994]; PALM (IntAct) [PMID 28877994].
SF1 interacts with PALM2AKAP2 (IntAct) [PMID 28877994]; PALM3 (IntAct) [PMID 28877994]; PALS1 (IntAct) [PMID 28877994]; PARD6B (IntAct/BioGRID) [PMID 26496610]; PARP1 (BioGRID) [PMID 35013556]; PATL1 (IntAct) [PMID 28877994]; PAWR (IntAct) [PMID 28877994]; PBXIP1 (IntAct) [PMID 28877994]; PCBP1 (IntAct/BioGRID) [PMID 27684187, 28877994]; PCBP2 (IntAct) [PMID 28877994]; PCNA (IntAct) [PMID 28877994]; PCNP (IntAct) [PMID 26420826]; PCYT1A (IntAct) [PMID 28877994]; PDAP1 (BioGRID) [PMID 34133714]; PDHA1 (IntAct) [PMID 28877994]; PDLIM1 (IntAct) [PMID 28877994]; PDLIM2 (IntAct) [PMID 28877994]; PDLIM7 (BioGRID) [PMID 35831314]; PGD (IntAct) [PMID 28877994]; PGK1 (IntAct/BioGRID) [PMID 26344197, 28877994]; PGM3 (BioGRID) [PMID 35831314]; PHB2 (IntAct) [PMID 28877994]; PHF19 (IntAct) [PMID 26420826]; PHGDH (IntAct) [PMID 28877994]; PHLPP1 (BioGRID) [PMID 33397691].
SF1 interacts with PIAS2 (BIND) [PMID 15580267]; PICALM (IntAct) [PMID 28877994]; PIK3C2A (IntAct) [PMID 28877994]; PIK3C2B (IntAct) [PMID 26420826]; PLAA (BioGRID) [PMID 26344197]; PLAGL2 (IntAct) [PMID 26420826]; PLBD1 (IntAct) [PMID 28877994]; PLEKHA4 (BioGRID) [PMID 31091453]; PLEKHA7 (IntAct) [PMID 28877994]; PLEKHG3 (IntAct) [PMID 28877994]; PLIN3 (IntAct) [PMID 28877994]; PLOD2 (BioGRID) [PMID 22863883]; PLS1 (IntAct) [PMID 28877994]; PLS3 (IntAct) [PMID 28877994]; PLSCR1 (IntAct/BioGRID/HPRD) [PMID 16189514]; PML (BioGRID) [PMID 21360626, 34795231]; PNN (IntAct) [PMID 28877994]; POLDIP2 (IntAct) [PMID 28877994]; POLR2A (BIND) [PMID 15565158, 15808510, 15829968, 15899964]; PON2 (IntAct) [PMID 28877994]; POTEE (IntAct) [PMID 28877994]; PPA1 (IntAct) [PMID 28877994]; PPARGC1A (BioGRID) [PMID 20133449]; PPID (BioGRID) [PMID 26344197]; PPIE (BioGRID) [PMID 27684187].
SF1 interacts with PPIH (IntAct) [PMID 26420826]; PPL (IntAct) [PMID 28877994]; PPME1 (IntAct) [PMID 28877994]; PPP1CA (IntAct) [PMID 28877994]; PPP1CB (IntAct) [PMID 28877994]; PPP1R12A (IntAct) [PMID 28877994]; PPP1R9B (IntAct) [PMID 28877994]; PPP2CB (IntAct) [PMID 28877994]; PPP2R1A (IntAct) [PMID 28877994]; PRKACA (IntAct) [PMID 28877994]; PRKAG1 (IntAct) [PMID 28877994]; PRKG1 (HPRD) [PMID 10449420]; PRKN (BioGRID) [PMID 35256949, 35509820, 35987950]; PRMT1 (IntAct) [PMID 28877994]; PRMT2 (IntAct/BioGRID) [PMID 26186194, 26420826]; PRMT5 (IntAct) [PMID 28877994]; PROCR (IntAct) [PMID 28877994]; PRPF31 (IntAct) [PMID 26420826]; PRPF39 (BioGRID) [PMID 34133714]; PRPF40A (IntAct/BioGRID/HPRD) [PMID 15456888, 16055720, 26420826]; PRPF6 (IntAct) [PMID 26420826]; PRPSAP2 (IntAct) [PMID 28877994]; PRRC2B (BioGRID) [PMID 34133714]; PRSS8 (IntAct) [PMID 28877994]; PSMA3 (IntAct/BioGRID) [PMID 25416956, 30009671].
SF1 interacts with PSMC5 (IntAct) [PMID 28877994]; PSMC6 (IntAct) [PMID 28877994]; PSMD11 (IntAct) [PMID 28877994]; PSMD13 (IntAct) [PMID 28877994]; PSMD6 (IntAct) [PMID 28877994]; PSMD7 (IntAct) [PMID 28877994]; PTBP1 (IntAct) [PMID 28877994]; PUF60 (IntAct/BioGRID) [PMID 26420826, 32296183, 34133714]; PURA (IntAct) [PMID 28877994]; PUS7 (BioGRID) [PMID 34133714]; QARS1 (IntAct) [PMID 28877994]; QPRT (IntAct) [PMID 28877994]; RAE1 (IntAct) [PMID 28877994]; RAF1 (BioGRID) [PMID 36244648]; RAI14 (IntAct) [PMID 28877994]; RALBP1 (IntAct) [PMID 28877994]; RALY (IntAct) [PMID 28877994]; RANBP3 (BioGRID) [PMID 22863883]; RARS1 (IntAct) [PMID 28877994]; RB1 (BIND) [PMID 15716956]; RBBP5 (IntAct) [PMID 28877994]; RBFOX2 (BioGRID) [PMID 34133714]; RBL2 (BIND) [PMID 15525513]; RBM10 (IntAct/BioGRID) [PMID 22365833]; RBM17 (IntAct/DIP/BioGRID) [PMID 17589525, 22365833, 26420826, 32296183].
SF1 interacts with RBM25 (IntAct) [PMID 26420826]; RBM39 (IntAct/BioGRID) [PMID 26420826, 28302793]; RBM4 (IntAct/BioGRID) [PMID 22365833, 28877994]; RBM5 (IntAct) [PMID 26420826]; RBM7 (IntAct/BioGRID) [PMID 22365833]; RBMS1 (IntAct) [PMID 26420826]; RBMS2 (IntAct) [PMID 26420826]; RBMX (BioGRID) [PMID 34133714]; RBPMS (IntAct/BioGRID/HPRD) [PMID 16189514, 26420826, 34133714]; RC3H1 (BioGRID) [PMID 30209976]; RC3H2 (BioGRID) [PMID 30209976]; RCN1 (IntAct) [PMID 28877994]; RDX (IntAct) [PMID 28877994]; RELA (BIND) [PMID 15494311, 15652748, 15660126]; REPS1 (IntAct) [PMID 28877994]; RFC4 (IntAct) [PMID 28877994]; RNF123 (BioGRID) [PMID 29676528]; RNF4 (BioGRID) [PMID 29180619]; RNF41 (IntAct/BioGRID) [PMID 26496610]; RNH1 (IntAct) [PMID 28877994]; RO60 (BioGRID) [PMID 22863883]; RP2 (IntAct) [PMID 28877994]; RPA2 (BioGRID) [PMID 34133714]; RPL24 (BioGRID) [PMID 22863883]; RPL35A (BioGRID) [PMID 33961781].
SF1 interacts with RPL4 (IntAct) [PMID 28877994]; RPL5 (IntAct) [PMID 28877994]; RPL6 (IntAct) [PMID 28877994]; RPLP0 (IntAct) [PMID 28877994]; RPN1 (IntAct) [PMID 28877994]; RPRD1B (IntAct) [PMID 28877994]; RPSA (IntAct) [PMID 28877994]; RRBP1 (IntAct) [PMID 28877994]; RSPH1 (IntAct) [PMID 35914814]; RSPRY1 (IntAct) [PMID 28877994]; RTF2 (IntAct) [PMID 28877994]; RUNX1 (BioGRID) [PMID 28533407]; RUVBL1 (BIND) [PMID 15829968]; RUVBL2 (BIND) [PMID 15829968]; SAFB (IntAct) [PMID 28877994]; SAFB2 (IntAct) [PMID 26420826]; SAMHD1 (IntAct/BioGRID) [PMID 22863883, 26496610]; SART1 (IntAct) [PMID 26420826]; SBDS (BioGRID) [PMID 22939629]; SCP2 (IntAct) [PMID 26420826]; SDC4 (IntAct) [PMID 28877994]; SEC13 (IntAct) [PMID 28877994]; SEC23A (IntAct/BioGRID) [PMID 28877994, 32296183]; SEC23B (IntAct) [PMID 28877994]; SEC24C (IntAct) [PMID 28877994].
SF1 interacts with SEH1L (IntAct) [PMID 28877994]; SEMA7A (IntAct) [PMID 28877994]; SEPHS1 (IntAct) [PMID 28877994]; SEPTIN11 (BioGRID) [PMID 22939629]; SEPTIN2 (IntAct) [PMID 28877994]; SEPTIN7 (IntAct) [PMID 28877994]; SERPINB1 (IntAct) [PMID 28877994]; SERPINB13 (BIND) [PMID 15829968]; SERPINH1 (IntAct) [PMID 28877994]; SET (IntAct) [PMID 28877994]; SETD1A (IntAct) [PMID 28877994]; SF3A1 (IntAct/BioGRID) [PMID 22365833, 26420826, 35831314]; SF3A2 (IntAct/BioGRID) [PMID 17332742, 26420826]; SF3A3 (IntAct) [PMID 26420826]; SF3B1 (IntAct/BioGRID) [PMID 26420826, 31110137]; SF3B2 (IntAct/BioGRID) [PMID 26420826, 35831314]; SF3B3 (IntAct) [PMID 26420826]; SF3B4 (IntAct/BioGRID) [PMID 22365833]; SF3B5 (IntAct) [PMID 26420826]; SF3B6 (IntAct) [PMID 26420826]; SFPQ (IntAct/BioGRID) [PMID 28514442, 28877994, 34133714]; SFSWAP (IntAct) [PMID 26420826]; SGF29 (IntAct) [PMID 28877994]; SGTA (IntAct) [PMID 28877994]; SH3GL1 (IntAct) [PMID 28877994].
SF1 interacts with SH3KBP1 (IntAct) [PMID 28877994]; SHKBP1 (IntAct) [PMID 28877994]; SIN3A (BioGRID) [PMID 22939629]; SIPA1L3 (IntAct) [PMID 28877994]; SLBP (IntAct) [PMID 28877994]; SLC2A1 (IntAct) [PMID 28877994]; SLC2A3 (IntAct) [PMID 28877994]; SLC3A2 (IntAct) [PMID 28877994]; SLU7 (BioGRID) [PMID 35831314]; SMARCE1 (HPRD) [PMID 16055720]; SMN1 (IntAct) [PMID 28877994]; SMN2 (IntAct) [PMID 28877994]; SMPDL3B (IntAct) [PMID 28877994]; SMTN (IntAct) [PMID 28877994]; SMU1 (IntAct) [PMID 26420826]; SNRNP70 (IntAct) [PMID 26420826, 28877994]; SNRPA (IntAct/BioGRID) [PMID 26420826, 34133714, 35831314]; SNRPA1 (IntAct/BioGRID) [PMID 26420826, 35831314]; SNRPB (IntAct) [PMID 26420826]; SNRPB2 (IntAct/BioGRID) [PMID 26420826, 35831314]; SNRPE (IntAct) [PMID 26420826]; SNRPG (IntAct) [PMID 26420826]; SNW1 (IntAct/BioGRID) [PMID 28877994, 35831314]; SNX9 (IntAct) [PMID 28877994]; SORBS1 (IntAct) [PMID 28877994].
SF1 interacts with SORBS2 (IntAct) [PMID 28877994]; SORBS3 (IntAct) [PMID 28877994]; SORCS3 (BioGRID) [PMID 22939629]; SORD (IntAct) [PMID 28877994]; SP1 (BIND) [PMID 11988536]; SPART (HPRD) [PMID 16055720]; SPECC1 (IntAct) [PMID 28877994]; SPECC1L (IntAct) [PMID 28877994]; SPINT1 (IntAct) [PMID 28877994]; SPTAN1 (IntAct) [PMID 28877994]; SPTBN1 (IntAct) [PMID 28877994]; SQSTM1 (IntAct) [PMID 28877994]; SRC (IntAct) [PMID 28877994]; SRF (BIND) [PMID 15806162]; SRP9 (BioGRID) [PMID 22939629]; SRPK1 (IntAct) [PMID 26420826]; SRPRB (BioGRID) [PMID 22939629]; SRRM2 (IntAct) [PMID 26420826, 28877994]; SRRT (IntAct) [PMID 26420826, 28877994]; SRSF5 (IntAct) [PMID 26420826]; SRSF6 (IntAct) [PMID 26420826]; SRSF7 (IntAct) [PMID 26420826]; SSB (IntAct/BioGRID) [PMID 28877994, 35271311]; SSR1 (IntAct) [PMID 28877994]; STARD10 (IntAct) [PMID 28877994].
SF1 interacts with STAU1 (BioGRID) [PMID 36232890]; STIM1 (BioGRID) [PMID 22939629]; STOM (BioGRID) [PMID 22939629]; STOML2 (IntAct) [PMID 28877994]; STON2 (IntAct) [PMID 28877994]; STRAP (IntAct) [PMID 28877994]; STUB1 (IntAct) [PMID 28877994]; STX3 (IntAct) [PMID 28877994]; SUGP1 (IntAct) [PMID 26420826, 28877994]; SUGT1 (IntAct) [PMID 28877994]; SUPT5H (BioGRID) [PMID 22863883]; SUZ12 (BioGRID) [PMID 24457600]; SYNCRIP (IntAct) [PMID 28877994]; SYNJ1 (IntAct) [PMID 28877994]; SYNPO (IntAct) [PMID 28877994]; TAB2 (BIND) [PMID 15829968]; TACC3 (IntAct) [PMID 26420826]; TAF1 (BIND) [PMID 15899964, 15988478]; TAF15 (BioGRID/HPRD) [PMID 9660765]; TAGLN (BioGRID) [PMID 22939629]; TALDO1 (IntAct) [PMID 28877994]; TARDBP (IntAct) [PMID 28877994]; TBC1D2 (IntAct) [PMID 28877994]; TBC1D4 (IntAct) [PMID 28877994]; TBL1XR1 (IntAct) [PMID 28877994].
SF1 interacts with TBL2 (IntAct) [PMID 28877994]; TCEA1 (IntAct) [PMID 28877994]; TCERG1 (BioGRID) [PMID 11604498, 15456888, 16055720]; TCOF1 (IntAct) [PMID 28877994]; TENT5C (IntAct/BioGRID) [PMID 26420826, 32963011]; TES (BioGRID) [PMID 28378594]; TFG (IntAct) [PMID 28877994]; TFIP11 (BioGRID) [PMID 34133714]; TFRC (IntAct) [PMID 28877994]; TGFB1 (BioGRID) [PMID 27684187]; TGS1 (IntAct) [PMID 26420826]; THG1L (IntAct) [PMID 28877994]; THOC2 (IntAct) [PMID 26420826]; THOC6 (IntAct) [PMID 28877994]; TIA1 (IntAct) [PMID 26420826]; TIAL1 (IntAct) [PMID 26420826]; TIMM50 (IntAct) [PMID 28877994]; TIPARP (BioGRID) [PMID 35439318]; TJP1 (IntAct) [PMID 28877994]; TJP2 (IntAct) [PMID 28877994]; TJP3 (IntAct) [PMID 28877994]; TKT (BioGRID) [PMID 26344197]; TMED4 (BioGRID) [PMID 22939629]; TMEM43 (IntAct) [PMID 28877994]; TMOD1 (IntAct) [PMID 28877994].
SF1 interacts with TMOD3 (IntAct) [PMID 28877994]; TMPO (IntAct) [PMID 28877994]; TNF (BioGRID) [PMID 27545878]; TNKS1BP1 (IntAct) [PMID 28877994]; TNPO2 (IntAct/BioGRID) [PMID 32296183]; TNRC6A (IntAct) [PMID 28877994]; TNRC6B (IntAct) [PMID 28877994]; TOE1 (IntAct) [PMID 26420826]; TOM1 (IntAct) [PMID 28877994]; TOMM40 (IntAct/BioGRID) [PMID 22939629, 28877994]; TPM1 (IntAct) [PMID 28877994]; TPR (IntAct) [PMID 26420826]; TRIM23 (IntAct/BioGRID/HPRD) [PMID 16189514]; TRIM28 (IntAct) [PMID 28877994]; TRIM31 (BioGRID) [PMID 34650049]; TRIM67 (BioGRID) [PMID 36215168]; TRIM69 (IntAct/BioGRID) [PMID 25416956]; TRIOBP (IntAct) [PMID 28877994]; TTN (IntAct/BioGRID) [PMID 23414517]; TUBA1B (IntAct) [PMID 28877994]; TUFM (IntAct) [PMID 28877994]; TWF1 (IntAct) [PMID 28877994]; TWF2 (IntAct) [PMID 28877994]; TXNL4B (IntAct/BioGRID) [PMID 32296183]; U2AF1 (IntAct) [PMID 26420826].
SF1 interacts with U2AF2 (BIND/IntAct/DIP/BioGRID/HPRD) [PMID 9150140, 9512519, 12718882, 16189514, 22365833, 23273425 and 5 more]; U2SURP (IntAct) [PMID 26420826]; UACA (IntAct) [PMID 28877994]; UBAP2 (HPRD) [PMID 16055720]; UBAP2L (HPRD) [PMID 16055720]; UBB (IntAct) [PMID 28877994]; UBE2D1 (BIND) [PMID 15494311]; UBE2L3 (BioGRID) [PMID 22939629]; UBE2N (BioGRID) [PMID 26344197]; UBL5 (IntAct/BioGRID) [PMID 32296183]; UBXN1 (IntAct) [PMID 28877994]; UFL1 (BioGRID) [PMID 32807901]; UHMK1 (IntAct) [PMID 26420826]; UNC45A (IntAct) [PMID 28877994]; USO1 (BioGRID) [PMID 34133714]; USP5 (IntAct) [PMID 28877994]; USP7 (IntAct) [PMID 28877994]; VAMP2 (BioGRID) [PMID 22939629]; VAV2 (IntAct) [PMID 26420826]; VCAM1 (IntAct/BioGRID) [PMID 19738201, 22623428]; VCL (IntAct) [PMID 28877994]; VCP (IntAct) [PMID 28877994]; VDAC1 (BioGRID) [PMID 22939629]; VDAC3 (BioGRID) [PMID 22939629]; VIL1 (IntAct) [PMID 28877994].
SF1 interacts with VPS26A (IntAct) [PMID 28877994]; VPS37B (IntAct) [PMID 28877994]; VTA1 (IntAct) [PMID 28877994]; WBP4 (BioGRID) [PMID 16055720]; WDR1 (IntAct) [PMID 28877994]; WDR18 (IntAct) [PMID 28877994]; WDR5 (IntAct) [PMID 28877994]; WDR77 (IntAct/BioGRID) [PMID 22365833, 28877994]; WDR82 (IntAct) [PMID 28877994]; WDR83 (IntAct/BioGRID) [PMID 22365833]; WWP2 (IntAct/BioGRID/HPRD) [PMID 16189514]; XPO7 (BioGRID) [PMID 22863883]; XRCC1 (IntAct) [PMID 28877994]; XRCC5 (BIND/IntAct/BioGRID) [PMID 15910003, 22863883, 28877994]; XRCC6 (IntAct/BioGRID) [PMID 28877994, 30585729]; XRN1 (IntAct) [PMID 28877994]; XRN2 (IntAct) [PMID 28877994]; YAP1 (IntAct) [PMID 28877994]; YBX1 (IntAct) [PMID 28877994]; YES1 (IntAct) [PMID 28877994]; YTHDF1 (BioGRID) [PMID 34133714]; YTHDF3 (BioGRID) [PMID 34133714]; YWHAE (BIND/IntAct) [PMID 15494311, 28877994]; ZBED1 (IntAct) [PMID 28877994]; ZBTB17 (BIND) [PMID 15856024].
SF1 interacts with ZBTB33 (BIND) [PMID 15543138]; ZC3H11A (BioGRID) [PMID 22939629]; ZC3H18 (IntAct/BioGRID) [PMID 26420826, 29298432]; ZCCHC3 (IntAct) [PMID 28877994]; ZFP36 (IntAct) [PMID 26420826]; ZFP36L1 (IntAct) [PMID 26420826]; ZFP36L2 (IntAct) [PMID 26420826]; ZFP41 (BioGRID) [PMID 26186194]; ZFR (IntAct/BioGRID) [PMID 22939629, 26420826]; ZMYND8 (IntAct) [PMID 26420826]; ZNF207 (IntAct) [PMID 26420826]; ZNF461 (BioGRID) [PMID 16595694]; ZNF598 (IntAct) [PMID 26420826]; ZNF703 (IntAct) [PMID 28877994]; ZRANB1 (BioGRID) [PMID 35944360].
SF1 is in a complex with ACIN1 (CORUM) [PMID 12226669]; ALYREF (CORUM) [PMID 12226669]; AQR (CORUM) [PMID 12226669]; BCAS2 (CORUM) [PMID 12226669]; BUD13 (CORUM) [PMID 12226669]; BUD31 (CORUM) [PMID 12226669]; CACTIN (CORUM) [PMID 12226669]; CD2BP2 (CORUM) [PMID 12226669]; CDC40 (CORUM) [PMID 12226669]; CDC5L (CORUM) [PMID 12226669]; CDK12 (CORUM) [PMID 12226669]; CFAP20 (CORUM) [PMID 12226669]; CIRBP (CORUM) [PMID 12226669]; CPSF6 (CORUM) [PMID 12226669]; CRNKL1 (CORUM) [PMID 12226669]; CTNNBL1 (CORUM) [PMID 12226669]; CWC15 (CORUM) [PMID 12226669]; CWC22 (CORUM) [PMID 12226669]; DDX17 (CORUM) [PMID 12226669]; DDX23 (CORUM) [PMID 12226669]; DDX39B (CORUM) [PMID 12226669]; DDX3X (CORUM) [PMID 12226669]; DDX41 (CORUM) [PMID 12226669]; DDX46 (CORUM) [PMID 12226669]; DDX5 (CORUM) [PMID 12226669].
SF1 is in a complex with DHX15 (CORUM) [PMID 12226669]; DHX16 (CORUM) [PMID 12226669]; DHX38 (CORUM) [PMID 12226669]; DHX8 (CORUM) [PMID 12226669]; DHX9 (CORUM) [PMID 12226669]; DNAJC8 (CORUM) [PMID 12226669]; EFTUD2 (CORUM) [PMID 12226669]; EIF4A3 (CORUM) [PMID 12226669]; ESS2 (CORUM) [PMID 12226669]; HTATSF1 (CORUM) [PMID 12226669]; IGF2BP3 (CORUM) [PMID 12226669]; IK (CORUM) [PMID 12226669]; ISY1 (CORUM) [PMID 12226669]; LSM2 (CORUM) [PMID 12226669]; LSM3 (CORUM) [PMID 12226669]; LSM4 (CORUM) [PMID 12226669]; LSM6 (CORUM) [PMID 12226669]; LSM7 (CORUM) [PMID 12226669]; LUC7L3 (CORUM) [PMID 12226669]; MAGOH (CORUM) [PMID 12226669]; MFAP1 (CORUM) [PMID 12226669]; MOV10 (CORUM) [PMID 12226669]; MTREX (CORUM) [PMID 12226669]; NCBP1 (CORUM) [PMID 12226669]; NCBP2 (CORUM) [PMID 12226669].
SF1 is in a complex with NUDT21 (CORUM) [PMID 12226669]; PABPC1 (CORUM) [PMID 12226669]; PAXBP1 (CORUM) [PMID 12226669]; PLRG1 (CORUM) [PMID 12226669]; PPIE (CORUM) [PMID 12226669]; PPIH (CORUM) [PMID 12226669]; PPIL1 (CORUM) [PMID 12226669]; PPIL2 (CORUM) [PMID 12226669]; PPIL3 (CORUM) [PMID 12226669]; PPM1G (CORUM) [PMID 12226669]; PPWD1 (CORUM) [PMID 12226669]; PRP4K (CORUM) [PMID 12226669]; PRPF18 (CORUM) [PMID 12226669]; PRPF19 (CORUM) [PMID 12226669]; PRPF3 (CORUM) [PMID 12226669]; PRPF31 (CORUM) [PMID 12226669]; PRPF4 (CORUM) [PMID 12226669]; PRPF40A (CORUM) [PMID 12226669]; PRPF6 (CORUM) [PMID 12226669]; PRPF8 (CORUM) [PMID 12226669]; PUF60 (CORUM) [PMID 12226669]; RBM15 (CORUM) [PMID 12226669]; RBM17 (CORUM) [PMID 12226669]; RBM22 (CORUM) [PMID 12226669]; RBM25 (CORUM) [PMID 12226669].
SF1 is in a complex with RBM39 (CORUM) [PMID 12226669]; RBM8A (CORUM) [PMID 12226669]; RNPS1 (CORUM) [PMID 12226669]; SART1 (CORUM) [PMID 12226669]; SF3A1 (CORUM) [PMID 12226669]; SF3A2 (CORUM) [PMID 12226669]; SF3A3 (CORUM) [PMID 12226669]; SF3B1 (CORUM) [PMID 12226669]; SF3B2 (CORUM) [PMID 12226669]; SF3B3 (CORUM) [PMID 12226669]; SF3B4 (CORUM) [PMID 12226669]; SF3B6 (CORUM) [PMID 12226669]; SLU7 (CORUM) [PMID 12226669]; SMNDC1 (CORUM) [PMID 12226669]; SMU1 (CORUM) [PMID 12226669]; SNRNP200 (CORUM) [PMID 12226669]; SNRNP27 (CORUM) [PMID 12226669]; SNRNP40 (CORUM) [PMID 12226669]; SNRNP70 (CORUM) [PMID 12226669]; SNRPA (CORUM) [PMID 12226669]; SNRPA1 (CORUM) [PMID 12226669]; SNRPB (CORUM) [PMID 12226669]; SNRPB2 (CORUM) [PMID 12226669]; SNRPC (CORUM) [PMID 12226669]; SNRPD1 (CORUM) [PMID 12226669].
SF1 is in a complex with SNRPD2 (CORUM) [PMID 12226669]; SNRPD3 (CORUM) [PMID 12226669]; SNRPE (CORUM) [PMID 12226669]; SNRPF (CORUM) [PMID 12226669]; SNRPG (CORUM) [PMID 12226669]; SNU13 (CORUM) [PMID 12226669]; SNW1 (CORUM) [PMID 12226669]; SPEN (CORUM) [PMID 12226669]; SRRM1 (CORUM) [PMID 12226669]; SRRM2 (CORUM) [PMID 12226669]; SRRT (CORUM) [PMID 12226669]; SRSF1 (CORUM) [PMID 12226669]; SRSF11 (CORUM) [PMID 12226669]; SRSF2 (CORUM) [PMID 12226669]; SRSF3 (CORUM) [PMID 12226669]; SRSF4 (CORUM) [PMID 12226669]; SRSF5 (CORUM) [PMID 12226669]; SRSF6 (CORUM) [PMID 12226669]; SRSF7 (CORUM) [PMID 12226669]; SRSF9 (CORUM) [PMID 12226669]; SYF2 (CORUM) [PMID 12226669]; TCERG1 (CORUM) [PMID 12226669]; TFIP11 (CORUM) [PMID 12226669]; THOC1 (CORUM) [PMID 12226669]; THOC2 (CORUM) [PMID 12226669].
SF1 is in a complex with THOC3 (CORUM) [PMID 12226669]; THOC5 (CORUM) [PMID 12226669]; THOC6 (CORUM) [PMID 12226669]; THOC7 (CORUM) [PMID 12226669]; TRA2B (CORUM) [PMID 12226669]; TRIR (CORUM) [PMID 12226669]; TXNL4A (CORUM) [PMID 12226669]; U2AF1 (CORUM) [PMID 12226669]; U2AF2 (IntAct/CORUM) [PMID 12226669, 14681455, 17024186, 23273425]; U2SURP (CORUM) [PMID 12226669]; USP39 (CORUM) [PMID 12226669]; VIRMA (CORUM) [PMID 12226669]; WBP11 (CORUM) [PMID 12226669]; WTAP (CORUM) [PMID 12226669]; XAB2 (CORUM) [PMID 12226669]; ZNF207 (CORUM) [PMID 12226669].